GO term: intracellularly cyclic nucleotide-activated monoatomic cation channel activity
Species: Macaca mulatta
Database: Gene Ontology annotations
Description: Enables the transmembrane transfer of a monoatomic cation by a channel that opens when intracellular cyclic nucleotide has been bound by the channel complex or one of its constituent parts.
Identifier: GO:0005221
Synonyms: intracellular cyclic nucleotide activated monoatomic cation channel activity; intracellular cyclic nucleotide-activated monoatomic cation channel activity
Parent terms: is a intracellularly ligand-gated monoatomic ion channel activity; is a cyclic nucleotide-activated monoatomic ion channel activity; is a ligand-gated monoatomic cation channel activity
Child terms with annotated genes: intracellularly cAMP-activated cation channel activity (9); intracellularly cGMP-activated cation channel activity (6)
Aspect: molecular function
Evidence codes: IEA electronic annotation

Genes annotated directly: enables, IEA (6):
- CNGA1 (cyclic nucleotide gated channel subunit alpha 1)
- CNGA2 (cyclic nucleotide gated channel subunit alpha 2)
- CNGA3 (cyclic nucleotide gated channel subunit alpha 3)
- CNGA4 (cyclic nucleotide gated channel subunit alpha 4)
- CNGB3 (cyclic nucleotide gated channel subunit beta 3)
- ZNF319 (zinc finger protein 319)

Further genes annotated to more specific terms (3):
HCN1, HCN2, HCN4
